Organism: Rattus norvegicus
Source: SMPDB, Enrichment Map gene sets
Note: members projected from human orthologs

Genes (4):
- Tpk1 (thiamin pyrophosphokinase 1)
- Slc19a2 (solute carrier family 19 member 2)
- Thtpa (thiamine triphosphatase)
- Ntpcr (nucleoside-triphosphatase, cancer-related)

Pathway: Thiamine Metabolism
Identifier: SMP0000076
